Gene list: GOBP_NEGATIVE_REGULATION_OF_MEMBRANE_PERMEABILITY
Species: Mus musculus
Database: MSigDB 2026.2.Mm, GO biological process
Description: negative regulation of membrane permeability
Exact source: GO:1905709

Members (22):
Tmem14a Ckmt1 Nol3 Fzd9 Rasip1 Cldnd1 Gclc Bok Slc25a5 Hk2 Bcl2l1 Slc35f6 Bnip3 Acaa2 Mpv17l Heg1 Slc25a4 Hspa1a Ier3 Bcl2l2 Dynlt1b Bak1
